# L-iditol 2-dehydrogenase (NAD+) activity

Organism: Xenopus tropicalis
Source: Gene Ontology annotations
Aspect: molecular function
Evidence codes: IBA biological aspect of ancestor

Catalysis of the reaction: L-iditol + NAD+ = L-sorbose + NADH + H+. Acts on a number of sugar alcohols, including (but not limited to) L-iditol, D-glucitol, D-xylitol, and D-galactitol.

Genes annotated directly (1):
- sord (sorbitol dehydrogenase): enables, IBA

Identifier: GO:0003939
Parent terms: is a alcohol dehydrogenase (NAD+) activity
